Organism: Homo sapiens
Source: Harmonizome dataset CTD Gene-Chemical Interactions
Set type: chemical
Association: gene-chemical associations by manual literature curation
Measurement: association by literature curation

Genes (11):
AKR1B10 AKR1C3 CBR1 NQO1 AKR1C4 AKR1C1 AKR7A2 AKR7A3 AKR1C2 AKR1A1 AKR1B1

Gene list: Dihydroxydihydrobenzopyrenes
Link: http://ctdbase.org/detail.go?type=chem&acc=D004101
